B Lymphoblastic Lymphoma
Homo sapiens, Harmonizome dataset DisGeNET Gene-Disease Associations

Link: https://www.disgenet.org/browser/0/1/0/C0855146
Set type: disease
Association: gene-disease associations curated from genetic association studies
Measurement: genetic association by data aggregation from genome-wide association and other genetic association studies

Genes (22):
BCL2 CCND3 CD99 CDKN2A IGH IKZF1 IL3 KMT2A KRT20 LAIR1 LOC102723407 LOC102724971 LOC105379528 MS4A1 MYC PAX5 POLM PTPRC RANGAP1 RTEL1 SPN ZAP70
